# MP:0005270 abnormal zygomatic bone morphology

Organism: Mus musculus
Source: Enrichr library MGI Mammalian Phenotype 2017
Set type: genes associated with a phenotype

Genes (15):
Chuk, Dlx2, Dlx6, Duoxa2, Ednra, Eya1, Fgfr3, Idua, Kat14, Lrrk1, Rspo2, Tnfsf11, Ttc28, Zic3, Zmpste24
